microRNA set: Leukemia Myeloid Chronic-Phase
Species: Homo sapiens
Database: miEAA, MNDR precursor

microRNAs (139):
hsa-let-7a-1, hsa-let-7a-2, hsa-let-7a-3, hsa-let-7f-1, hsa-let-7f-2, hsa-mir-1-1, hsa-mir-1-2, hsa-mir-101-1, hsa-mir-101-2, hsa-mir-103a-1, hsa-mir-103a-2, hsa-mir-103b-1, hsa-mir-103b-2, hsa-mir-105-1, hsa-mir-105-2, hsa-mir-1184-1, hsa-mir-1233-1, hsa-mir-1233-2, hsa-mir-124-1, hsa-mir-124-2, hsa-mir-124-3, hsa-mir-125b-1, hsa-mir-125b-2, hsa-mir-128-1, hsa-mir-128-2,
hsa-mir-1285-1, hsa-mir-1285-2, hsa-mir-129-1, hsa-mir-129-2, hsa-mir-1302-1, hsa-mir-1302-2, hsa-mir-1302-3, hsa-mir-1302-4, hsa-mir-1302-5, hsa-mir-1302-6, hsa-mir-1302-7, hsa-mir-1302-8, hsa-mir-133a-1, hsa-mir-133a-2, hsa-mir-135a-1, hsa-mir-135a-2, hsa-mir-138-1, hsa-mir-138-2, hsa-mir-151a, hsa-mir-153-1, hsa-mir-153-2, hsa-mir-16-1, hsa-mir-16-2, hsa-mir-181a-1, hsa-mir-181a-2,
hsa-mir-181b-1, hsa-mir-181b-2, hsa-mir-194-1, hsa-mir-194-2, hsa-mir-196a-1, hsa-mir-196a-2, hsa-mir-1972-1, hsa-mir-199a-1, hsa-mir-199a-2, hsa-mir-19b-1, hsa-mir-19b-2, hsa-mir-203a, hsa-mir-218-1, hsa-mir-218-2, hsa-mir-24-1, hsa-mir-24-2, hsa-mir-26a-1, hsa-mir-26a-2, hsa-mir-30c-1, hsa-mir-30c-2, hsa-mir-3130-1, hsa-mir-3130-2, hsa-mir-3179-1, hsa-mir-3179-2, hsa-mir-3179-3,
hsa-mir-320b-1, hsa-mir-320b-2, hsa-mir-320c-1, hsa-mir-320c-2, hsa-mir-320d-1, hsa-mir-320d-2, hsa-mir-329-1, hsa-mir-329-2, hsa-mir-371a, hsa-mir-376a-1, hsa-mir-376a-2, hsa-mir-378d-1, hsa-mir-378d-2, hsa-mir-450a-1, hsa-mir-450a-2, hsa-mir-451a, hsa-mir-486-1, hsa-mir-509-1, hsa-mir-509-2, hsa-mir-509-3, hsa-mir-512-1, hsa-mir-512-2, hsa-mir-513a-1, hsa-mir-513a-2, hsa-mir-514a-1,
hsa-mir-514a-2, hsa-mir-514a-3, hsa-mir-515-1, hsa-mir-515-2, hsa-mir-516a-1, hsa-mir-516a-2, hsa-mir-516b-1, hsa-mir-516b-2, hsa-mir-518a-1, hsa-mir-518a-2, hsa-mir-519a-1, hsa-mir-519a-2, hsa-mir-521-1, hsa-mir-521-2, hsa-mir-526a-1, hsa-mir-526a-2, hsa-mir-548a-1, hsa-mir-548a-2, hsa-mir-548a-3, hsa-mir-548d-1, hsa-mir-548d-2, hsa-mir-550a-1, hsa-mir-550a-2, hsa-mir-550a-3, hsa-mir-550b-1,
hsa-mir-550b-2, hsa-mir-663a, hsa-mir-664a, hsa-mir-7-1, hsa-mir-7-2, hsa-mir-7-3, hsa-mir-9-1, hsa-mir-9-2, hsa-mir-9-3, hsa-mir-92a-1, hsa-mir-92a-2, hsa-mir-941-1, hsa-mir-941-3, hsa-mir-941-4
